# RNA 7-methylguanosine cap binding (GO:0000340)

Organism: Mus musculus
Source: miEAA, GO Annotations indirect mature

microRNAs (57):
- mmu-miR-106a-5p
- mmu-miR-106b-5p
- mmu-miR-1195
- mmu-miR-129-5p
- mmu-miR-136-5p
- mmu-miR-17-5p
- mmu-miR-185-5p
- mmu-miR-1894-5p
- mmu-miR-1896
- mmu-miR-1964-5p
- mmu-miR-206-3p
- mmu-miR-20a-5p
- mmu-miR-20b-5p
- mmu-miR-21a-5p
- mmu-miR-3066-5p
- mmu-miR-3068-5p
- mmu-miR-3070-2-3p
- mmu-miR-3070-3p
- mmu-miR-3071-5p
- mmu-miR-3083-5p
- mmu-miR-3089-5p
- mmu-miR-3097-3p
- mmu-miR-329-3p
- mmu-miR-340-5p
- mmu-miR-344d-3p
- mmu-miR-344e-3p
- mmu-miR-3473a
- mmu-miR-3473b
- mmu-miR-3473c
- mmu-miR-3474
- mmu-miR-350-3p
- mmu-miR-362-3p
- mmu-miR-380-5p
- mmu-miR-410-3p
- mmu-miR-412-5p
- mmu-miR-425-5p
- mmu-miR-466f-3p
- mmu-miR-466i-3p
- mmu-miR-466q
- mmu-miR-467f
- mmu-miR-5104
- mmu-miR-5114
- mmu-miR-5119
- mmu-miR-5135
- mmu-miR-532-3p
- mmu-miR-539-5p
- mmu-miR-590-5p
- mmu-miR-669c-3p
- mmu-miR-669n
- mmu-miR-709
- mmu-miR-717
- mmu-miR-741-3p
- mmu-miR-7a-5p
- mmu-miR-7b-5p
- mmu-miR-804
- mmu-miR-882
- mmu-miR-93-5p
